Organism: Homo sapiens
Source: Enrichr library DisGeNET
Set type: genes associated with a disease
Resource: https://www.disgenet.org

Genes (20):
ALDH7A1 CHRNG CUL7 DNAAF6 FBN1 HYMAI ITGA3 KAT6A MTM1 NKX2-1 NPHS1 PLAGL1 PLEC RSPH3 RUNX2 SBDS SLC27A4 SNRPB SOX9 UBE3B

Set: Neonatal respiratory distress
